# positive regulation of integrin activation

Organism: Homo sapiens
Source: Gene Ontology annotations
Aspect: biological process
Evidence codes: IDA direct assay; IEA electronic annotation; IGI genetic interaction; IMP mutant phenotype; ISS sequence or structural similarity; TAS traceable author statement

Any process that activates or increases the frequency, rate, or extent of integrin activation.

Genes annotated directly (9):
- RASIP1 (Ras interacting protein 1): involved in, IMP (occurs in endothelial cell of umbilical vein; has input ITGB1) PMID:26780829
- SRC (SRC proto-oncogene, non-receptor tyrosine kinase): involved in, TAS PMID:19267251
- FERMT2 (FERM domain containing kindlin 2): involved in, IGI with FERMT1 (occurs in keratinocyte; has input ITGB1) PMID:21356350
- SKAP1 (src kinase associated phosphoprotein 1): involved in, IDA (occurs in T cell) PMID:12652296
- FERMT1 (FERM domain containing kindlin 1): involved in, IGI with FERMT2 (occurs in keratinocyte; has input ITGB1) PMID:21356350
- PIEZO1 (piezo type mechanosensitive ion channel component 1 (Er blood group)): involved in, IMP PMID:20016066
- RAP1B (RAP1B, member of RAS oncogene family): involved in, IMP (occurs in endothelial cell of umbilical vein) PMID:19461049
- PLEK (pleckstrin): involved in, ISS; IEA
- CXCL13 (C-X-C motif chemokine ligand 13): involved in, ISS

Further genes annotated to more specific terms (2):
- P2RY12 (purinergic receptor P2Y12)
- CDH17 (cadherin 17)

Identifier: GO:0033625
Synonyms: positive regulation of integrin complex activation
Parent terms: is a positive regulation of protein-containing complex assembly; is a regulation of integrin activation
Regulates: positively regulates integrin activation
Child terms with annotated genes: positive regulation of integrin activation by cell surface receptor linked signal transduction (2)
